# intracellular calcium activated chloride channel activity (GO:0005229)

Organism: Mus musculus
Source: miEAA, GO Annotations indirect mature

microRNAs (47):
mmu-miR-152-3p, mmu-miR-425-5p, mmu-miR-1960, mmu-miR-24-3p, mmu-miR-1198-5p, mmu-miR-1195, mmu-miR-1187, mmu-miR-149-5p, mmu-miR-511-3p, mmu-miR-1933-3p, mmu-miR-339-5p, mmu-miR-466e-5p, mmu-miR-1199-5p, mmu-miR-541-5p, mmu-miR-3473d, mmu-miR-7a-5p, mmu-miR-148b-3p, mmu-miR-3065-5p, mmu-miR-136-5p, mmu-miR-7b-5p, mmu-miR-669e-5p, mmu-miR-181a-5p, mmu-miR-1927, mmu-miR-301b-3p, mmu-miR-466f-3p,
mmu-miR-10b-5p, mmu-miR-297a-5p, mmu-miR-3074-2-3p, mmu-miR-19b-3p, mmu-miR-9-5p, mmu-miR-10a-5p, mmu-miR-3089-5p, mmu-miR-27a-3p, mmu-miR-148a-3p, mmu-miR-324-3p, mmu-miR-27b-3p, mmu-miR-706, mmu-miR-34b-5p, mmu-miR-431-5p, mmu-miR-582-5p, mmu-miR-466p-5p, mmu-miR-546, mmu-miR-694, mmu-miR-674-5p, mmu-miR-190a-5p, mmu-miR-673-5p, mmu-miR-466a-5p
